negative regulation of IRE1-mediated unfolded protein response
Saccharomyces cerevisiae S288C, Gene Ontology annotations

Any process that stops, prevents or reduces the frequency, rate or extent of the IRE1-mediated unfolded protein response.

Identifier: GO:1903895
Synonyms: down regulation of endoplasmic reticulum unfolded protein response; IRE1 signaling; down regulation of IRE1 branch of UPR; down regulation of IRE1-mediated unfolded protein response; down regulation of UPR signaling by IRE1 stress sensor; down-regulation of endoplasmic reticulum unfolded protein response; IRE1 signaling; down-regulation of IRE1 branch of UPR
Parent terms: is a negative regulation of endoplasmic reticulum unfolded protein response; is a regulation of IRE1-mediated unfolded protein response
Regulates: negatively regulates IRE1-mediated unfolded protein response
Aspect: biological process
Evidence codes: IMP mutant phenotype

Genes annotated directly (1):
- ISW1 (chromatin-remodeling ATPase ISW1): involved in, IMP PMID:36284099
